# Arnt (aryl hydrocarbon receptor nuclear translocator)

Organism: Mus musculus
Source: TransmiR v3, ChIP-seq

Level 1: binding at a predicted promoter (50):
- mmu-mir-702
- mmu-mir-7039
- mmu-mir-7018
- mmu-mir-688
- mmu-mir-7681
- mmu-mir-12192
- mmu-mir-219a-2
- mmu-mir-1941
- mmu-mir-7229
- mmu-mir-7041
- mmu-mir-7082
- mmu-mir-7085
- mmu-mir-6921
- mmu-mir-125a
- mmu-mir-7240
- mmu-mir-7655
- mmu-mir-7235
- mmu-mir-874
- mmu-mir-1956
- mmu-mir-6236
- mmu-mir-350
- mmu-mir-128-1
- mmu-mir-6922
- mmu-mir-199a-2
- mmu-mir-101c
- mmu-mir-6956
- mmu-mir-7012
- mmu-mir-3057
- mmu-mir-7070
- mmu-mir-6391
- mmu-mir-196a-1
- mmu-let-7e
- mmu-mir-8116
- mmu-mir-6374
- mmu-mir-6898
- mmu-mir-125b-2
- mmu-mir-8120
- mmu-mir-99b
- mmu-mir-8115
- mmu-mir-126b
- mmu-mir-12180
- mmu-mir-1967
- mmu-mir-139
- mmu-mir-326
- mmu-mir-5119
- mmu-mir-203
- mmu-mir-1190
- mmu-mir-214
- mmu-mir-1936
- mmu-mir-7061

Level 2: binding at a promoter supported by high-throughput data (36):
- mmu-mir-30d
- mmu-mir-450a-2
- mmu-mir-5622
- mmu-mir-7065
- mmu-mir-6407
- mmu-mir-503
- mmu-mir-3077
- mmu-mir-8097
- mmu-mir-101a
- mmu-mir-151
- mmu-mir-322
- mmu-mir-7219
- mmu-mir-210
- mmu-mir-5125
- mmu-mir-7048
- mmu-mir-7225
- mmu-mir-6910
- mmu-mir-491
- mmu-mir-664
- mmu-mir-719
- mmu-mir-450a-1
- mmu-mir-6911
- mmu-mir-5046
- mmu-mir-3109
- mmu-mir-351
- mmu-mir-1947
- mmu-mir-1896
- mmu-mir-6950
- mmu-mir-6909
- mmu-mir-450b
- mmu-mir-7042
- mmu-mir-3082
- mmu-mir-3112
- mmu-mir-6977
- mmu-mir-542
- mmu-mir-7063
